Organism: Mus musculus
Source: miEAA, miRPathDB GO Biological process mature

microRNAs (5):
mmu-miR-1983 mmu-miR-1b-3p mmu-miR-3097-5p mmu-miR-412-3p mmu-miR-471-3p

microRNA set: drug transport
